Organism: Homo sapiens
Source: DSigDB
Evidence: PubChem bioassay activity

Targets (13):
- EHMT2 (euchromatic histone lysine methyltransferase 2): Potency 15.8489 uM
- MAPT (microtubule associated protein tau): Potency 35.4813 uM
- PLK1 (polo like kinase 1): Potency 21.1923 uM
- CYP2C9 (cytochrome P450 family 2 subfamily C member 9)
- ABHD5 (abhydrolase domain containing 5, lysophosphatidic acid acyltransferase)
- PRMT1 (protein arginine methyltransferase 1)
- CYP2C19 (cytochrome P450 family 2 subfamily C member 19)
- PLIN5 (perilipin 5)
- GSTO1 (glutathione S-transferase omega 1)
- HPGD (15-hydroxyprostaglandin dehydrogenase): Potency 19.9526 uM
- PHOSPHO1 (phosphoethanolamine/phosphocholine phosphatase 1)
- VDR (vitamin D receptor): Potency 19.9526 uM; Potency 22.3872 uM
- PLIN1 (perilipin 1)

Compound: Phosmet
